Organism: Mus musculus
Source: MSigDB 2026.2.Mm, Mammalian Phenotype Ontology

Members (569):
5031439G07Rik, Aak1, Abca13, Abcb9, Abce1, Abi2, Adgrv1, Adnp2, Adra1d, Adra2a, Afdn, Aire, Akt1, Aldh3a2, Alpk2, Ambra1, Amotl2, Ankrd11, Anks1b, Aoc1l1, Ap4e1, Apcdd1, Apeh, Aph1c, Aplnr,
Arhgap31, Arhgef12, Arid1b, Arih1, Arl8b, Arrb1, Arvcf, Asap2, Asic3, Aspa, Atf7, Atg4b, Atosb, Atp1a3, Atp5f1b, Atp6v1c1, Atp8b1, Aven, Avpr1a, Bace1, Bach2, Baiap2l2, Bbox1, Bcas1, Bcorl1,
Bex2, Bex3, Bicd1, Bicral, Bptf, Brd4, Bscl2, Cacna2d1, Cad, Camk1, Camk2b, Cars1, Caskin1, Caskin2, Cbarp, Ccdc30, Ccdc88a, Ccdc9b, Cck, Ccsap, Cd27, Cdca7l, Cdh2, Cdr1os, Cep128,
Cep19, Cep85l, Cfap97d1, Chd2, Chd8, Chmp3, Chst3, Cib2, Ckb, Ckmt1, Clcn1, Clic5, Clk2, Clmn, Cln6, Clptm1l, Clrn2, Clstn2, Clvs1, Cmya5, Cntnap4, Cntnap5a, Col6a3, Col9a2, Colec10,
Colec12, Comt, Cops7a, Cox18, Cramp1, Crbn, Crybg1, Cs, Ctc1, Ctnna2, Ctnnb1, Ctsa, Ctsc, Ctsk, Cyfip2, D130043K22Rik, Dars1, Dbn1, Dbndd2, Dctn6, Ddx39a, Dennd2d, Dgcr8, Dhfr, Dhx15,
Dhx58, Dhx8, Dhx9, Disc1, Dlat, Dnaaf9, Dnm1l, Dnmbp, Dpf3, Dqx1, Drd2, Dtnbp1, Dtx1, Duox2, Dusp12, Dusp16, Dvl1, Dym, Dyrk1b, Ebf1, Edar, Ednra, Efr3b, Eif2a, Eif2s1,
Elmod1, Emilin3, Endod1, Epg5, Eprs1, Eps8l2, Erbb4, Ercc3, Erlec1, Evc2, Eya1, Ezh1, Fabp7, Fam117a, Fam135b, Fam162a, Fam20c, Fam53a, Fam53b, Fbxo22, Fbxo30, Fbxo9, Fbxw18, Fezf2, Fgd5,
Fgf20, Fitm2, Fkbp10, Fmnl2, Fmr1, Foxn3, Foxn4, Foxo3, Frmd5, Frrs1l, Fus, Fxr2, Fzd3, G3bp1, Gabbr1, Gabra3, Gabra5, Gabrq, Gad2, Gal3st1, Gatm, Gdpd5, Gh, Gipc3, Gm4922,
Gmppa, Gnb1l, Gne, Gpcpd1, Gria1, Gria4, Grid1, Grid2, Grik4, Grin1, Grin2b, Grin3a, Grm4, Grm8, Grxcr1, Gsk3b, Gstm6, Gtf2ird1, H2-M3, Hdc, Herc3, Hif1an, Hip1r, Hipk3, Hivep1,
Hivep2, Hjv, Hmgn1, Hmgn3, Hmgn5, Hmgxb4, Hmx2, Hnrnpab, Homer2, Hook3, Hoxa2, Hpdl, Htr1f, Hunk, Hyls1, Iah1, Id3, Idh1, Ifi44, Ifng, Igsf21, Il20rb, Immp2l, Impa2, Iqgap2,
Iqsec3, Irgc, Itsn1, Jade2, Jade3, Jkamp, Jun, Kalrn, Kank1, Kbtbd8, Kcne1, Kcng1, Kcnq2, Kdm3a, Kdm3b, Kif13a, Kif3b, Klhdc7b, Klk15, Krt8, Kyat3, Laptm4a, Laptm4b, Lats1, Lbr,
Lef1, Letmd1, Lgmn, Limd1, Lmcd1, Lmo1, Lmod3, Lonp1, Lpar1, Lpin2, Lrfn2, Lrrc2, Lrrc7, Lrsam1, Ltbp3, Ly86, Lyst, Lyz3, Maf, Mag, Mamld1, Map6, Map7, Marchf6, Marveld2,
Masp1, Mat2a, Mboat1, Mboat2, Mccc2, Mcidas, Mdk, Me1, Mecp2, Meis1, Mgmt, Mib2, Mical2, Mid1, Mipol1, Mir34a, Mllt6, Mmd, Mmp2, Mmp20, Mogat2, Mov10, Mphosph9, Mpi, Mpz,
Mpzl1, Mreg, Mta3, Mtmr10, Mtmr3, Muc5b, Myc, Myh1, Myo6, Ncald, Ncam2, Ndrg1, Nedd4l, Nek1, Nemp2, Neurl4, Neurod2, Nfic, Nhlh1, Nin, Nkapd1, Nlgn2, Nme6, Nmt1, Nos1ap,
Notch3, Npc1, Nptn, Nrcam, Nrg1, Nrg3, Nrp1, Nrsn1, Nrxn1, Ntrk2, Ntsr1, Ntsr2, Nufip2, Ogfod3, Opa1, Osbpl8, Oser1, Otoa, Otog, Otud7a, P4ha2, Pak1, Palm3, Panx2, Parp1,
Patl1, Pbrm1, Pcdh9, Pcgf3, Pcm1, Pdlim5, Pgc, Pgcka1, Phyh, Pianp, Pjvk, Plaur, Plcb1, Plekhm1, Plod1, Pnma8b, Poc5, Poglut2, Pole2, Pomk, Pou2af3, Ppara, Ppm1g, Ppp2r5d, Prag1,
Prdm8, Prep, Prkd2, Prkra, Prl7d1, Prrg4, Prss3b, Prss57, Ptdss1, Pten, Ptp4a2, Ptpra, Pum1, Qsox1, Rab6b, Rabgap1, Rasgef1b, Rbm25, Rell1, Reln, Retreg3, Rgl1, Rnase1, Rnf10, Rnf103,
Rnf43, Ror1, Rp9, Rps6kc1, Rsf1, Rtn4, Rundc3a, Runx2, S1pr4, Sbf1, Scn9a, Selenot, Septin2, Septin5, Setd1a, Setd2, Setd3, Setmar, Shank3, Shisa9, Sirpa, Six1, Slc12a6, Slc17a8, Slc24a4,
Slc24a5, Slc29a1, Slc2a3, Slc44a1, Slc44a4, Slc5a5, Slc6a1, Slc7a8, Slc9a3, Slc9a4, Slitrk4, Smarcb1, Smarcd2, Smchd1, Smim8, Snap25, Snx14, Sorbs2, Spag7, Spns1, Spock1, Spop, Spred3, Sra1, Srgap3,
Srr, Srsf11, Ssc4d, Stac2, Stard10, Stbd1, Stim2, Stoml2, Strbp, Stxbp5l, Sulf2, Sun1, Syngap1, Taar1, Tax1bp3, Tbc1d22b, Tbck, Tbx1, Tcf4, Tdo2, Tead1, Thop1, Thtpa, Timp2, Tlcd3b,
Tle4, Tmem108, Tmem138, Tmem145, Tmem175, Tmem203, Tmem212, Tmem222, Tmem225, Tmem51, Tmem8b, Tmod2, Tmprss6, Tmtc4, Tox, Tprn, Trappc2b, Trappc2l, Trdmt1, Trib2, Trim67, Triobp, Trp53inp2, Tspan13, Tspoap1,
Tspyl2, Ttc28, Tulp3, Twist1, Tyrobp, Ube3c, Ubl4b, Ubox5, Ubqln4, Upf3b, Usp29, Usp31, Usp38, Usp50, Usp53, Vdr, Vgf, Vps37d, Wbp1l, Wdr33, Wdr62, Xkr5, Yae1d1, Yipf5, Ypel2,
Ywhaz, Zbtb10, Zbtb16, Zbtb42, Zdhhc17, Zdhhc24, Zdhhc8, Zfp260, Zfp280d, Zfp326, Zfp521, Zfp609, Zfp787, Zfp804a, Zgpat, Zic2, Zmym2, Znhit6, Zscan10

Gene set: MP_ABNORMAL_PREPULSE_INHIBITION
anomaly in the ability of a relatively mild stimulus to suppress the response to a strong, startle-eliciting stimulus
Exact source: MP:0003088
